hsa-miR-936
Homo sapiens, Harmonizome dataset TargetScan Predicted Nonconserved microRNA Targets

microRNA 936. microRNAs (miRNAs) are short (20-24 nt) non-coding RNAs that are involved in post-transcriptional regulation of gene expression in multicellular organisms by affecting both the stability and translation of mRNAs. miRNAs are transcribed by RNA polymerase II as part of capped and polyadenylated primary transcripts (pri-miRNAs) that can be either protein-coding or non-coding. The primary transcript is cleaved by the Drosha ribonuclease III enzyme to produce an approximately 70-nt stem-loop precursor miRNA (pre-miRNA), which is further cleaved by the cytoplasmic Dicer ribonuclease to generate the mature miRNA and antisense miRNA star (miRNA*) products. The mature miRNA is incorporated into a RNA-induced silencing complex (RISC), which recognizes target mRNAs through imperfect base pairing with the miRNA and most commonly results in translational inhibition or destabilization of the target mRNA. The RefSeq represents the predicted microRNA stem-loop. [provided by RefSeq, Sep 2009] (NCBI Entrez Gene Database, 100126326)

Link: http://www.targetscan.org/cgi-bin/targetscan/vert_70/targetscan.cgi?mirg=hsa-miR-936
Set type: microRNA
Association: target gene-microRNA associations predicted using nonconserved miRNA seed sequences
Measurement: association by computational motif search

Genes (293):
PSG1, HS3ST5, RBM27, GABRA1, GIMAP2, ARL6IP6, SEC62, ARL6IP1, C17orf100, ISY1, PTPN3, CAMK2D, PTPRC, ZHX1-C8orf76, ADI1, PGLYRP4, FGF20, HSD17B7, XRN2, LYRM2, QNG1, DEPDC1, ATF1, EXOC5, PALS2,
NRG1, ANGPTL5, CASD1, KIF5A, RILPL1, SELENOP, ECM2, SRPK1, MIER1, KBTBD13, NR2E3, GPR137C, NSUN7, MIR205HG, ASB8, IFT54, ITGA5, SLC11A2, TMEM196, GCNT1, GPR83, PHF20L1, TRIM72, LLPH, KRABD2,
SLC6A3, ELOVL4, DDI1, USP25, ABLIM3, IRF2BPL, TRIM10, LARS1, ATP9B, KRT73, FMN2, CAPZA2, CACYBP, C8orf44, ZNF426, OSCP1, TRMT10B, GPATCH2L, ERMAP, FANCD2, PBK, BAALC, MLF2, PFKFB2, MEGF11,
KRABD5, GPAT3, HHIPL2, OR12D2, PRPS2, TMEM168, CAVIN4, TRIM22, KDR, CD1D, CNTLN, SUV39H2, MSR1, SLC13A1, SMIM24, SMIM10, KLK3, PUS7, NECAB1, YARS2, PPHLN1, GCSAML, PTER, FBXL17, PAK5,
DNAAF5, GCNT4, G6PC2, ESR2, KCNJ5, RTL3, FSHB, SLC30A9, ADIPOR2, MBOAT2, ZNF680, OR51E1, CIMAP3, ZNF507, C9orf78, PCDHB7, MMP1, SYT16, MPP7, PCDHB15, EMSY, KIAA1191, CNIH3, MRPL30, TCAF1,
MTHFD1L, L1CAM, CCDC91, CD247, RRP8, NUS1, TAF4B, LRRC19, SORBS2, ANXA8L1, ANXA8, PPP1R3C, FAM81A, MROH9, TVP23C-CDRT4, GOLGA7B, GJA4, ABT1, MED21, SMIM7, RPS6KA3, GULP1, USH2A, SLITRK3, IL15,
CDRT4, ZC4H2, MCUR1, ELMOD1, EVI2A, NCOA7, FOXK2, ANKRD46, PECR, RUNX1, CRAT, SLC48A1, SLMAP, FAM185A, PATL1, VPS9D1, NME5, FZD7, ACTG1, FBXL22, RASGRP1, ZC3H6, EXT2, SPIRE2, MATN1,
LYSET, POU4F2, RALYL, ZNF347, DDX21, DZIP1, HAS1, CENPL, NEUROD6, PAIP1, HYDIN, GDE1, LUM, KRTAP2-3, NUDT12, CETN2, TIGD2, NUP210, FGF1, HACL1, CENPQ, CYP2U1, HSPA5, BBOF1, MTF1,
TMSB4Y, TMOD2, C8orf76, RCAN3, ZNG1F, SEPTIN2, CEP44, ELOC, KCNG4, OLAH, RPEL1, ARL4C, ZFYVE19, USP51, ZNG1B, ZNG1C, ZNG1A, C4BPA, ZNG1E, PLXDC1, PTX3, EPDR1, TMX4, TNFSF10, CTR9,
TMEM45B, MSN, SNTB2, LZTFL1, SEPTIN14, FAM120A2P, CPNE8, SAP30L, YLPM1, CMKLR1, COA7, CHCHD3, SGMS2, CCDC68, ANAPC7, GPRASP1, MESD, CAMK1D, CHRAC1, GASK1B, CNEP1R1, STARD4, ADGRG2, H2BC12, FCRL1,
PLG, AK5, LINC02694, CXCL10, CIAO2A, ATP7A, SLC15A2, PSAT1, DNAJB9, CAAP1, SUSD5, AKAP9, VMA22, FOXQ1, SLFN11, ABCC5, MAGED1, PLSCR2, NAA16, CDK1, CCDC39, MAP6, CLSPN, ZNHIT3, TNIP2,
NEMF, CHURC1-FNTB, ARMC10, HMGN4, RPS6KA2, PCDH7, RHD, ZNF184, CDO1, SPAST, FNTB, DTNA, AHRR, TRIM33, TRIP4, C1QTNF2, ATP5MJ, STN1
